# Slow saccadic eye movements

Organism: Homo sapiens
Source: Human Phenotype Ontology gene annotations

An abnormally slow velocity of the saccadic eye movements.

Genes with this phenotype in their diseases (42):
- AFG3L2 (AFG3 like matrix AAA peptidase subunit 2): Spinocerebellar ataxia type 28 (ORPHA:101109, frequent); spinocerebellar ataxia type 28 (OMIM:610246, 6/10)
- AGTPBP1 (ATP/GTP binding carboxypeptidase 1): neurodegeneration, childhood-onset, with cerebellar atrophy (OMIM:618276, 2/13)
- ALS2 (alsin Rho guanine nucleotide exchange factor ALS2): infantile-onset ascending hereditary spastic paralysis (OMIM:607225, 25/25)
- ANO10 (anoctamin 10): autosomal recessive spinocerebellar ataxia 10 (OMIM:613728, 1/8)
- ATP13A2 (ATPase cation transporting 13A2): Kufor-Rakeb syndrome (OMIM:606693, 3/5); Kufor-Rakeb syndrome (ORPHA:306674, very frequent)
- ATP2B3 (ATPase plasma membrane Ca2+ transporting 3): X-linked progressive cerebellar ataxia (OMIM:302500, 1/2)
- ATXN1 (ataxin 1): Spinocerebellar ataxia type 1 (ORPHA:98755, frequent); spinocerebellar ataxia type 1 (OMIM:164400)
- ATXN2 (ataxin 2): spinocerebellar ataxia type 2 (OMIM:183090); Spinocerebellar ataxia type 2 (ORPHA:98756, frequent)
- ATXN7 (ataxin 7): spinocerebellar ataxia 7 (OMIM:164500)
- ATXN8 (ataxin 8): spinocerebellar ataxia type 8 (OMIM:608768)
- ATXN8OS (ATXN8 opposite strand lncRNA): spinocerebellar ataxia type 8 (OMIM:608768)
- CHP1 (calcineurin like EF-hand protein 1): spastic ataxia 9, autosomal recessive (OMIM:618438, 2/2)
- COQ5 (coenzyme Q5, methyltransferase): coenzyme q10 deficiency, primary, 9 (OMIM:619028, 1/3)
- DARS2 (aspartyl-tRNA synthetase 2, mitochondrial): Leukoencephalopathy with brain stem and spinal cord involvement-high lactate syndrome (ORPHA:137898, very rare)
- DHX16 (DEAH-box helicase 16): neuromuscular disease and ocular or auditory anomalies with or without seizures (OMIM:618733, 1/4)
- ELOVL5 (ELOVL fatty acid elongase 5): spinocerebellar ataxia type 38 (OMIM:615957, 5/9); Spinocerebellar ataxia type 38 (ORPHA:423296, frequent)
- FBXO7 (F-box protein 7): Parkinsonian-pyramidal syndrome (ORPHA:171695, frequent); parkinsonian-pyramidal syndrome (OMIM:260300)
- GJC2 (gap junction protein gamma 2): hereditary spastic paraplegia 44 (OMIM:613206, 2/3)
- ITPR1 (inositol 1,4,5-trisphosphate receptor type 1): spinocerebellar ataxia type 29 (OMIM:117360, 1/1)
- MAPT (microtubule associated protein tau): Classic progressive supranuclear palsy syndrome (ORPHA:240071, frequent); Progressive supranuclear palsy-corticobasal syndrome (ORPHA:240103, very frequent)
- MECR (mitochondrial trans-2-enoyl-CoA reductase): dystonia, childhood-onset, with optic atrophy and basal ganglia abnormalities (OMIM:617282, 1/7)
- MRE11 (MRE11 double strand break repair nuclease): Ataxia-telangiectasia-like disorder (ORPHA:251347, frequent)
- NDUFA13 (NADH:ubiquinone oxidoreductase subunit A13): mitochondrial complex I deficiency, nuclear type 28 (OMIM:618249, 1/2)
- NOP56 (NOP56 ribonucleoprotein): spinocerebellar ataxia type 36 (OMIM:614153, 24/39); Spinocerebellar ataxia type 36 (ORPHA:276198, frequent)
- PDYN (prodynorphin): Spinocerebellar ataxia type 23 (ORPHA:101108, frequent); spinocerebellar ataxia type 23 (OMIM:610245)
- PEX2 (peroxisomal biogenesis factor 2): peroxisome biogenesis disorder 5B (OMIM:614867)
- PIK3R5 (phosphoinositide-3-kinase regulatory subunit 5): ataxia with oculomotor apraxia type 3 (OMIM:615217, 4/4)
- PLD3 (phospholipase D family member 3): spinocerebellar ataxia 46 (OMIM:617770)
- PRNP (prion protein (Kanno blood group)): Huntington disease-like 1 (ORPHA:157941, occasional)
- PTRHD1 (peptidyl-tRNA hydrolase domain containing 1): neurodevelopmental disorder with early-onset parkinsonism and behavioral abnormalities (OMIM:620747, 1/2)
- SCP2 (sterol carrier protein 2): sterol carrier protein 2 deficiency (OMIM:613724, 1/1)
- SHMT2 (serine hydroxymethyltransferase 2): neurodevelopmental disorder with cardiomyopathy, spasticity, and brain abnormalities (OMIM:619121, 2/5)
- SLC44A1 (solute carrier family 44 member 1): neurodegeneration, childhood-onset, with ataxia, tremor, optic atrophy, and cognitive decline (OMIM:618868, 4/5)
- SNCA (synuclein alpha): Parkinsonian-pyramidal syndrome (ORPHA:171695, frequent)
- SYT2 (synaptotagmin 2): myasthenic syndrome, congenital, 7B, presynaptic, autosomal recessive (OMIM:619461, 3/14)
- TGM6 (transglutaminase 6): spinocerebellar ataxia type 35 (OMIM:613908, 2/11)
- THAP11 (THAP domain containing 11): Spinocerebellar Ataxia 51 (OMIM:620947, 1/5)
- TMEM240 (transmembrane protein 240): spinocerebellar ataxia type 21 (OMIM:607454)
- TNR (tenascin R): neurodevelopmental disorder, nonprogressive, with spasticity and transient opisthotonus (OMIM:619653, 1/1)
- TSPOAP1 (TSPO associated protein 1): dystonia 22, juvenile-onset (OMIM:620453, 2/3)
- VAMP1 (vesicle associated membrane protein 1): spastic ataxia 1 (OMIM:108600); Autosomal dominant spastic ataxia type 1 (ORPHA:251282, frequent)
- VPS13A (vacuolar protein sorting 13 homolog A): Choreoacanthocytosis (ORPHA:2388, occasional)

Further genes annotated to more specific terms (2):
- GBA1 (glucosylceramidase beta 1)
- TUBA4A (tubulin alpha 4a)

Identifier: HP:0000514
Synonyms: Slow eye movements; Slow saccades; Slow visual tracking
Parent terms: is a Abnormal saccadic eye movements
Child terms with annotated genes: Slowed horizontal saccades (4)
